PMC8371045-42003 2021 2495 MOESM2 ESM.xlsx-Down-regulated Genes-Ensembl Id
Homo sapiens, Enrichr library Rummagene signatures

Study: PMC8371045
Set type: gene sets mined from supplementary tables of open-access papers
Resource: https://rummagene.com/

Labelled down (133):
QPRT, HOGA1, KLHDC7B, GPR17, PIANP, DLX4, BGN, LMOD1, CNN1, PDGFB, PPFIA4, ANG, IGSF3, PSG3, FGD2, WNT7B, TRIM7, CEACAM21, NMU, DHCR24, BST2, F12, CELSR2, ANKRD2, ADAMTS15,
NID2, C1QL1, CRABP2, FAM20C, SEMA6B, CEACAM7, CD79A, CDK15, TLX2, PSG8, GALNT15, MPZ, ADA, PIMREG, TNFSF10, MCAM, HBB, APOL1, ARSI, APOL2, SLC16A5, ZP1, MYL9, CAVIN2, SLIT3,
NANOS1, CPA4, VSIR, SLITRK5, SLC12A8, PTGES, PSG9, PCDHGA9, VIT, DMBT1, IGFBP5, ALPG, GPRC5A, ALPP, LIPH, PSG7, PLOD1, PSG1, GPRC5B, NEURL1B, GAS6, TTC9, CEACAM1, ARHGEF39, LGALS3BP,
KRT85, SAPCD2, B4GAT1, KIF20A, ALPI, PDZD7, CSDC2, KAZALD1, REN, RGS9, KRT83, PDGFRA, BMP4, PSG6, MXD3, PLEKHG4, CDH1, NYNRIN, HBD, KISS1, PPL, FSTL1, CA9, PSG4, F11R,
MAMDC2, CD82, IL18, SKAP1, COL8A1, SERPINA9, GSX2, KIRREL3, ZNF488, JUP, RAC2, EXTL1, TSPAN15, CEACAM5, SLITRK3, LMTK3, SYNGR1, RAB26, ACTBL2, SPN, CLSTN2, ITGB4, SEMA3B, PDE6A, CEACAM6,
USP2, LBH, FADS2, SCD, PADI1, SLC2A5, AIF1L, ERBB3
